negative regulation of fatty acid biosynthetic process (GO:0045717)
Homo sapiens, miEAA, GO Annotations indirect mature

microRNAs (269):
hsa-miR-30c-1-3p hsa-miR-186-5p hsa-miR-181a-5p hsa-miR-451b hsa-miR-6799-5p hsa-miR-371a-5p hsa-miR-665 hsa-miR-548c-3p hsa-miR-124-3p hsa-miR-6892-3p hsa-miR-6745 hsa-miR-6760-5p hsa-miR-3150b-3p hsa-miR-4725-3p hsa-miR-10b-5p hsa-miR-891a-3p hsa-miR-4434 hsa-miR-326 hsa-miR-4644 hsa-miR-661 hsa-miR-5011-5p hsa-miR-6720-5p hsa-miR-6133 hsa-miR-6739-5p hsa-miR-193b-3p
hsa-miR-212-3p hsa-miR-147a hsa-miR-4516 hsa-miR-6729-5p hsa-miR-30d-5p hsa-miR-6127 hsa-miR-548s hsa-miR-1827 hsa-miR-5700 hsa-miR-616-5p hsa-miR-3127-5p hsa-miR-4533 hsa-miR-6731-5p hsa-miR-493-3p hsa-miR-6884-5p hsa-miR-4768-3p hsa-miR-939-3p hsa-miR-3183 hsa-miR-4696 hsa-miR-128-3p hsa-miR-1972 hsa-miR-34a-3p hsa-miR-1277-5p hsa-miR-7106-5p hsa-miR-450a-1-3p
hsa-miR-4464 hsa-miR-4510 hsa-miR-6797-5p hsa-miR-16-5p hsa-miR-4689 hsa-miR-4716-3p hsa-miR-3926 hsa-miR-653-5p hsa-miR-3122 hsa-miR-6818-3p hsa-miR-3672 hsa-miR-27a-3p hsa-miR-4723-3p hsa-miR-378a-5p hsa-miR-8059 hsa-miR-3975 hsa-miR-6891-5p hsa-miR-4748 hsa-miR-1249-5p hsa-miR-6788-5p hsa-miR-4277 hsa-miR-485-5p hsa-miR-149-3p hsa-miR-654-5p hsa-miR-1299
hsa-miR-1193 hsa-miR-215-5p hsa-miR-1265 hsa-miR-4722-5p hsa-miR-3154 hsa-miR-4267 hsa-miR-6510-5p hsa-miR-498-5p hsa-miR-4764-5p hsa-miR-2276-5p hsa-miR-96-5p hsa-miR-99b-3p hsa-miR-522-3p hsa-miR-5703 hsa-miR-7853-5p hsa-miR-4457 hsa-miR-6083 hsa-miR-370-5p hsa-miR-4252 hsa-miR-6769b-3p hsa-miR-146a-5p hsa-miR-30e-5p hsa-miR-6785-5p hsa-miR-7703 hsa-miR-218-5p
hsa-miR-875-3p hsa-miR-4786-5p hsa-miR-4257 hsa-miR-5699-3p hsa-miR-363-5p hsa-miR-224-3p hsa-miR-6864-3p hsa-miR-34b-3p hsa-miR-6733-5p hsa-miR-3613-3p hsa-miR-7160-5p hsa-miR-5706 hsa-miR-6847-5p hsa-miR-3689a-3p hsa-miR-7110-3p hsa-miR-6826-3p hsa-miR-93-5p hsa-miR-216a-3p hsa-miR-6779-5p hsa-miR-4784 hsa-miR-625-5p hsa-miR-3153 hsa-miR-642a-5p hsa-miR-4446-5p hsa-miR-6512-3p
hsa-miR-6780a-5p hsa-miR-8085 hsa-miR-6858-5p hsa-miR-4728-5p hsa-miR-339-3p hsa-miR-766-3p hsa-miR-335-5p hsa-miR-7515 hsa-miR-6780b-5p hsa-miR-6895-3p hsa-miR-6513-5p hsa-miR-6089 hsa-miR-3127-3p hsa-miR-4469 hsa-miR-1237-3p hsa-miR-4659b-3p hsa-miR-105-5p hsa-miR-1273h-5p hsa-miR-373-5p hsa-miR-5196-5p hsa-miR-6130 hsa-miR-4507 hsa-miR-484 hsa-miR-1297 hsa-miR-31-5p
hsa-miR-30c-2-3p hsa-miR-6732-3p hsa-miR-17-5p hsa-miR-516b-5p hsa-miR-3188 hsa-miR-3202 hsa-miR-3679-3p hsa-miR-329-3p hsa-miR-3913-5p hsa-miR-1261 hsa-miR-877-5p hsa-miR-6887-3p hsa-miR-30b-5p hsa-miR-148a-3p hsa-miR-7111-3p hsa-miR-298 hsa-miR-15a-5p hsa-miR-5191 hsa-miR-362-3p hsa-miR-4649-5p hsa-miR-6883-5p hsa-miR-4432 hsa-miR-6808-5p hsa-miR-4478 hsa-miR-483-3p
hsa-miR-30c-5p hsa-miR-4284 hsa-miR-6872-3p hsa-miR-4659a-3p hsa-miR-6804-5p hsa-miR-5583-3p hsa-miR-6794-5p hsa-miR-541-3p hsa-miR-20b-5p hsa-miR-6756-3p hsa-miR-409-3p hsa-miR-593-5p hsa-miR-6875-3p hsa-miR-940 hsa-miR-4773 hsa-miR-190a-3p hsa-miR-339-5p hsa-miR-6828-5p hsa-miR-4684-5p hsa-miR-508-5p hsa-miR-3190-3p hsa-miR-3190-5p hsa-miR-219a-5p hsa-miR-6128 hsa-miR-4789-5p
hsa-miR-5584-5p hsa-miR-4306 hsa-miR-4316 hsa-miR-27b-3p hsa-miR-125a-3p hsa-miR-4271 hsa-miR-4747-5p hsa-miR-296-3p hsa-miR-6758-5p hsa-miR-8057 hsa-miR-6129 hsa-miR-6849-3p hsa-miR-1228-3p hsa-miR-4779 hsa-miR-4789-3p hsa-miR-644a hsa-miR-31-3p hsa-miR-192-5p hsa-miR-1-3p hsa-miR-4421 hsa-miR-3689c hsa-miR-3929 hsa-miR-769-5p hsa-miR-6770-5p hsa-miR-4279
hsa-miR-3918 hsa-miR-593-3p hsa-miR-3688-5p hsa-miR-26b-5p hsa-miR-4793-3p hsa-miR-6893-5p hsa-miR-4782-5p hsa-miR-371b-5p hsa-miR-5000-5p hsa-miR-3911 hsa-miR-4781-3p hsa-miR-3689b-3p hsa-miR-34a-5p hsa-miR-8485 hsa-miR-383-3p hsa-miR-887-5p hsa-miR-372-5p hsa-miR-605-3p hsa-miR-30a-5p hsa-miR-584-3p hsa-miR-3941 hsa-miR-4465 hsa-miR-3940-5p hsa-miR-6839-3p hsa-miR-21-5p
hsa-miR-24-3p hsa-miR-6134 hsa-miR-155-5p hsa-miR-4486 hsa-miR-4726-3p hsa-miR-30b-3p hsa-miR-6856-5p hsa-miR-603 hsa-miR-10a-5p hsa-miR-26a-5p hsa-miR-6878-5p hsa-miR-185-5p hsa-miR-3681-3p hsa-miR-6845-3p hsa-miR-877-3p hsa-miR-615-3p hsa-miR-2467-5p hsa-miR-4471 hsa-miR-3173-3p
